colon adenocarcinoma
Danio rerio, Alliance of Genome Resources disease annotations

A colon carcinoma that derives from epithelial cells of glandular origin.

Identifier: DOID:234
Synonyms: adenocarcinoma of colon; adenocarcinoma of the colon; colonic adenocarcinoma
Parent terms: is a colorectal adenocarcinoma; is a large intestine adenocarcinoma; is a colon carcinoma
Child terms with annotated genes: colon signet ring adenocarcinoma (1)
Evidence codes: IEA electronic annotation

Associated genes (79):
- baxa (BCL2 associated X, apoptosis regulator a): implicated via orthology, IEA based on BAX (Hsa)
- baxb (BCL2 associated X, apoptosis regulator b): implicated via orthology, IEA based on BAX (Hsa)
- bcl2a (BCL2 apoptosis regulator a): marker via orthology, IEA based on BCL2 (Hsa)
- bcl2b (BCL2 apoptosis regulator b): marker via orthology, IEA based on BCL2 (Hsa)
- ca12 (carbonic anhydrase 12): marker via orthology, IEA based on CA12 (Hsa)
- chd4a (chromodomain helicase DNA binding protein 4a): implicated via orthology, IEA based on CHD4 (Hsa)
- chd4b (chromodomain helicase DNA binding protein 4b): implicated via orthology, IEA based on CHD4 (Hsa)
- csf1ra (colony stimulating factor 1 receptor, a): implicated via orthology, IEA based on CSF1R (Hsa)
- csf1rb (colony stimulating factor 1 receptor, b): implicated via orthology, IEA based on CSF1R (Hsa)
- ctnnb1 (catenin beta 1): implicated via orthology, IEA based on Ctnnb1 (Rno)
- ctnnb2 (catenin, beta 2): implicated via orthology, IEA based on Ctnnb1 (Rno)
- cyp24a1 (cytochrome P450 family 24 subfamily A member 1): marker via orthology, IEA based on CYP24A1 (Hsa)
- daxx (death domain associated protein): marker via orthology, IEA based on DAXX (Hsa)
- eef2a.1 (eukaryotic translation elongation factor 2a, tandem duplicate 1): marker via orthology, IEA based on EEF2 (Hsa)
- eef2a.2 (eukaryotic translation elongation factor 2a, tandem duplicate 2): marker via orthology, IEA based on EEF2 (Hsa)
- eef2b (eukaryotic translation elongation factor 2b): marker via orthology, IEA based on EEF2 (Hsa)
- eef2l2 (eukaryotic translation elongation factor 2, like 2): marker via orthology, IEA based on EEF2 (Hsa)
- fech (ferrochelatase): marker via orthology, IEA based on FECH (Hsa)
- fosl1a (FOS like 1, AP-1 transcription factor subunit a): marker via orthology, IEA based on FOSL1 (Hsa)
- fosl1b (FOS like 1, AP-1 transcription factor subunit b): marker via orthology, IEA based on FOSL1 (Hsa)
- fosl2 (FOS like 2, AP-1 transcription factor subunit): marker via orthology, IEA based on FOSL2 (Hsa)
- fosl2l (FOS like 2, AP-1 transcription factor subunit like): marker via orthology, IEA based on FOSL2 (Hsa)
- foxa1 (forkhead box A1): marker via orthology, IEA based on FOXA1 (Hsa)
- gata1a (GATA binding protein 1a): implicated via orthology, IEA based on GATA1 (Hsa)
- gata1b (GATA binding protein 1b): implicated via orthology, IEA based on GATA1 (Hsa)
- gstk1 (glutathione S-transferase kappa 1): marker via orthology, IEA based on GSTK1 (Hsa)
- gstk2 (glutathione S-transferase kappa 2): marker via orthology, IEA based on GSTK1 (Hsa)
- gstk4 (glutathione S-transferase kappa 4): marker via orthology, IEA based on GSTK1 (Hsa)
- gsto1 (glutathione S-transferase omega 1): marker via orthology, IEA based on GSTO1 (Hsa)
- gsto2 (glutathione S-transferase omega 2): marker via orthology, IEA based on GSTO1 (Hsa)
- gstp1.1 (glutathione S-transferase pi 1.1): marker via orthology, IEA based on GSTP1 (Hsa)
- gstp1.2 (glutathione S-transferase pi 1.2): marker via orthology, IEA based on GSTP1 (Hsa)
- gstt1a (glutathione S-transferase theta 1a): marker via orthology, IEA based on GSTT1 (Hsa)
- gstt1b (glutathione S-transferase theta 1b): marker via orthology, IEA based on GSTT1 (Hsa)
- hmgb1a (high mobility group box 1a): marker via orthology, IEA based on Hmgb1 (Rno)
- hmgb1b (high mobility group box 1b): marker via orthology, IEA based on Hmgb1 (Rno)
- jak2a (Janus kinase 2a): implicated via orthology, IEA based on JAK2 (Hsa) | marker via orthology, IEA based on JAK2 (Hsa)
- jak2b (Janus kinase 2b): marker via orthology, IEA based on JAK2 (Hsa) | implicated via orthology, IEA based on JAK2 (Hsa)
- kdm6a (lysine demethylase 6A): implicated via orthology, IEA based on KDM6A (Hsa)
- kdm6al (lysine (K)-specific demethylase 6A, like): implicated via orthology, IEA based on KDM6A (Hsa)
- loxa (lysyl oxidase a): implicated via orthology, IEA based on LOX (Hsa)
- map2k7 (mitogen-activated protein kinase kinase 7): implicated via orthology, IEA based on MAP2K7 (Hsa)
- mapk1 (mitogen-activated protein kinase 1): implicated via orthology, IEA based on MAPK1 (Hsa)
- mapk3 (mitogen-activated protein kinase 3): implicated via orthology, IEA based on MAPK3 (Hsa)
- mgmt (O-6-methylguanine-DNA methyltransferase): marker via orthology, IEA based on Mgmt (Rno)
- mmp2 (matrix metallopeptidase 2): marker via orthology, IEA based on MMP2 (Hsa)
- mmp9 (matrix metallopeptidase 9): marker via orthology, IEA based on MMP9 (Hsa)
- myd88 (MYD88 innate immune signal transduction adaptor): implicated via orthology, IEA based on MYD88 (Hsa)
- nos2a (nitric oxide synthase 2a, inducible): marker via orthology, IEA based on NOS2 (Hsa)
- nos2b (nitric oxide synthase 2b, inducible): marker via orthology, IEA based on NOS2 (Hsa)
- pcsk5a (proprotein convertase subtilisin/kexin type 5a): marker via orthology, IEA based on PCSK5 (Hsa)
- pcsk5b (proprotein convertase subtilisin/kexin type 5b): marker via orthology, IEA based on PCSK5 (Hsa)
- pfas (phosphoribosylformylglycinamidine synthase): marker via orthology, IEA based on PFAS (Hsa)
- pik3ca (phosphatidylinositol-4,5-bisphosphate 3-kinase, catalytic subunit alpha): implicated via orthology, IEA based on PIK3CA (Hsa)
- pik3r3a (phosphoinositide-3-kinase, regulatory subunit 3a (gamma)): implicated via orthology, IEA based on PIK3R3 (Hsa)
- pik3r3b (phosphoinositide-3-kinase, regulatory subunit 3b (gamma)): implicated via orthology, IEA based on PIK3R3 (Hsa)
- rac1a (Rac family small GTPase 1a): marker via orthology, IEA based on RAC1 (Hsa)
- rac1b (Rac family small GTPase 1b): marker via orthology, IEA based on RAC1 (Hsa)
- rnaset2 (ribonuclease T2): implicated via orthology, IEA based on RNASET2 (Hsa)
- si:dkey-40m6.14 (si:dkey-40m6.14): marker via orthology, IEA based on GSTK1 (Hsa)
- slc67a1 (solute carrier family 67 member 1): marker via orthology, IEA based on SLC67A1 (Hsa)
- smc2 (structural maintenance of chromosomes 2): implicated via orthology, IEA based on SMC2 (Hsa)
- src (SRC proto-oncogene, non-receptor tyrosine kinase): implicated via orthology, IEA based on SRC (Hsa)
- srsf4 (serine and arginine rich splicing factor 4): marker via orthology, IEA based on SRSF4 (Hsa)
- srsf5a (serine and arginine rich splicing factor 5a): marker via orthology, IEA based on SRSF5 (Hsa)
- srsf5b (serine and arginine rich splicing factor 5b): marker via orthology, IEA based on SRSF5 (Hsa)
- srsf6a (serine and arginine rich splicing factor 6a): marker via orthology, IEA based on SRSF6 (Hsa)
- srsf6b (serine and arginine rich splicing factor 6b): marker via orthology, IEA based on SRSF6 (Hsa)
- stat1a (signal transducer and activator of transcription 1a): implicated via orthology, IEA based on STAT1 (Hsa)
- stat1b (signal transducer and activator of transcription 1b): implicated via orthology, IEA based on STAT1 (Hsa)
- stat3 (signal transducer and activator of transcription 3 (acute-phase response factor)): marker via orthology, IEA based on STAT3 (Hsa)
- stat5a (signal transducer and activator of transcription 5a): implicated via orthology, IEA based on STAT5A (Hsa), STAT5B (Hsa)
- stat5b (signal transducer and activator of transcription 5b): implicated via orthology, IEA based on STAT5A (Hsa), STAT5B (Hsa)
- stat6 (signal transducer and activator of transcription 6, interleukin-4 induced): implicated via orthology, IEA based on STAT6 (Hsa)
- tet2 (tet methylcytosine dioxygenase 2): marker via orthology, IEA based on TET2 (Hsa)
- tgfb1a (transforming growth factor, beta 1a): implicated via orthology, IEA based on TGFB1 (Hsa)
- tgfb1b (transforming growth factor, beta 1b): implicated via orthology, IEA based on TGFB1 (Hsa)
- ubr5 (ubiquitin protein ligase E3 component n-recognin 5): implicated via orthology, IEA based on UBR5 (Hsa)
- vegfc (vascular endothelial growth factor c): marker via orthology, IEA based on Vegfc (Rno)

Further genes annotated to more specific terms (1):
runx1
